Organism: Candidozyma auris
Source: Gene Ontology annotations
Aspect: cellular component
Evidence codes: IEA electronic annotation

Genes annotated directly (3):
- B9J08_003034: located in, IEA
- B9J08_003387: located in, IEA
- B9J08_004970: located in, IEA

GO term: cortical microtubule
Arrays of microtubules underlying and connected to the plasma membrane in the cortical cytosol.
Identifier: GO:0055028
Parent terms: is a cytoplasmic microtubule; part of cortical microtubule cytoskeleton
